Organism: Escherichia coli K-12
Source: Gene Ontology annotations
Aspect: cellular component
Evidence codes: IBA biological aspect of ancestor; IPI physical interaction

Genes annotated directly (4):
- paaA: part of, IPI PMID:21247899; IBA
- paaB: part of, IPI PMID:21247899
- paaC: part of, IPI PMID:21247899; IBA
- paaE: part of, IPI PMID:21247899

GO term: phenylacetyl-CoA 1,2-epoxidase complex
A protein complex capable of catalysing the reaction: phenylacetyl-CoA + H+ + NADPH + O2 = 2-(1,2-epoxy-1,2-dihydrophenyl)acetyl-CoA + H2O + NADP+.
Identifier: GO:0062077
Parent terms: is a oxidoreductase complex
